Organism: Homo sapiens
Source: ChEA3 tissue library, upper GI
Content: genes co-expressed with the factor in samples of this tissue

Co-expressed genes (300):
RP11-757C15.4 MVB12A MSX2 NRIP3 KRT8P51 NOL8 PRX PGGT1B IL17B RPUSD2 ACOX3 ATAD2B ENPP7P10 RP11-161H23.8 HSPA1A IER5 GAS1 FAN1 ZNF559-ZNF177 PGAM1P5 RADIL SRGAP2D CHST3 RP11-261C10.7 CNGA3
SCFD1 FTH1P3 RP11-558O12.1 FOS ABCG5 SPCS2P1 RP11-613F7.1 RPS15AP40 CA5BP1 PTMAP8 PSTK CTD-2182N23.1 SLC33A2 CPHL1P PMS2P3 PABPC1P3 AC091492.2 JCAD OR2A9P DIP2B ATF2 ZNF449 RP11-95P9.1 EFNB3 FOLR1
TASOR2 COL24A1 PPP1R8 CHD1 SOST RP11-112N19.2 CTD-2369P2.12 H2AC19 RP11-632C17__A.1 RASGEF1A CITED2 GDF6 CYP27C1 HMOX1 AC105402.3 GATAD2B FRMD8P1 RP11-599B13.6 RGS1 CMB9-22P13.1 RP11-14C10.2 CXorf49 CXorf49B IL17RD CYCS
RIPPLY2 WHAMMP2 SIK1 SNX7 TECR THUMPD3 TECPR1 RPL32P34 AP4E1 RGS17P1 FBXO5 SPATA32 ANKDD1B HSPA1B AP000866.1 MAGOH CD55 CD33 RGS2 AC013399.3 RP3-423B22.5 CASP14 INTS9 TMEM213 DDX31
C1QC LCP2 STXBP2 METTL15 TIPE2 ORC6 GFM2 EMC10 RP11-377D9.1 DUSP19 PNMT RP11-618P17.4 METTL6 ZKSCAN8 ZNF618 SIK3 KCNK13 TAGAP LILRB2 RP11-147K6.1 EBI3 CLDN19 RPS7P12 ZNF100 SEC24A
GPC4 RBM8B CD74 ITGB2 MDGA1 SFMBT2 FAHD1 ERLIN1 MS4A6E RP11-730B22.1 RP3-341D10.1 ROR1 ZNF214 SRMS TCP1P1 RPL12P31 COA5 SLC68A2P TNFRSF1B FAM133CP FTLP2 MTCO1P28 ANKRD36BP1 CTB-60B18.23 MAP3K8
TLR4 CBX4 RPL30P7 TNFRSF4 RPL21P67 ANKRD13D GFPT2 H2BC4 BX842568.4 SRPRB DCANP1 TPT1P10 MNDA ING1 AF228730.13 CAPZA1 AQP6 P2RY1 GSTA2 FOXB1 DNTTIP1 CST3 SPDEF RPL29P25 GPBAR1
TAF7 CTD-2396E7.7 RAET1K HLA-DRA GALNT7 AOAH CH507-9B2.9 HYCC1 AC090154.1 IHH CD200R1 HLA-L PHF21A FTH1P10 MGST2 ALG10B ADAP2 WAS C1QB CLMN AC009091.1 TRPC5 BRCA2 RP11-428G5.7 RPS2P45
HLA-DRB4 DEPDC5 COLGALT2 HNF4G RP11-615I16.1 TRAF3IP2 CNNM3 KLC3 TNFSF9 SLC16A12 AC017081.2 NUTM1 AC010240.2 CLIC1 DUSP6 FAM193A SLC22A11 DDX20 SLC2A9 PTCHD3P2 LGMN RP11-159H22.1 AHRR RBFOX3 HSF4
POLR3C KIF17 RAF1 SOX5P1 TM4SF5 RP11-15J10.1 HLA-DPA1 C10orf71 PSG11 EXD2 RP11-43D4.2 RPSAP66 WNT9B GIMAP5 FGF1 GDPD1 AC005086.2 CILK1 TNFAIP2 RAB28 RP11-131J4.12 GPR34 PSORS1C1 TMEM160 ZNF90P1
SHE AC068657.2 DNAJC2 GLA CCR1 PIP4P2 UQCRFS1P2 KRABD3 RP11-512G4.1 PCMTD1P7 RUBCNL HDAC6 DDX43P2 TSPYL2 NKRF GEM HERPUD1 CYBB MSANTD2 CDNF CHRNG GPCPD1 YBEY RP11-501M7.1 MS4A7
RPL15P18 AIF1 MLKL RP11-24H1.1 EID3 IL11 GHDC RP11-296O14.2 OR52A1 RPS12P23 REXO4 GORASP2 GFPT1 LACC1 PLEKHA5 AC005086.1 CELP TTLL13 SIGLEC7 RP11-498M14.1 ZNF207 RABEP1 C3AR1 RP11-296E7.1 ITPRIP

Transcription factor: ZNF354A (zinc finger protein 354A)
